# lens fiber cell differentiation

Organism: Homo sapiens
Source: Harmonizome dataset GO Biological Process Annotations 2025
Set type: biological process
Association: gene-biological process associations from curated gene annotations
Measurement: association by literature curation

The process in which a relatively unspecialized cell acquires specialized features of a lens fiber cell, any of the elongated, tightly packed cells that make up the bulk of the mature lens in the camera-type eye. The cytoplasm of a lens fiber cell is devoid of most intracellular organelles including the cell nucleus, and contains primarily crystallins, a group of water-soluble proteins expressed in vary large quantities. (Gene Ontology, GO_0070306)

Genes (11):
SIX3, TDRD7, MAF, HSF4, PLAAT3, WNT5B, CRYGD, PLAAT1, WNT7A, BFSP1, WNT7B

Link: http://amigo.geneontology.org/amigo/term/GO:0070306
